mitochondrial complex IV deficiency nuclear type 12
Rattus norvegicus, Rat Genome Database disease ontology annotations

A COX deficiency, benign infantile mitochondrial myopathy that has material basis in homozygous mutation in the PET100 gene on chromosome 19p13.2.

Identifier: DOID:0070498
Synonyms: MC4DN12; PET100-RELATED CONDITION
Parent terms: is a autosomal recessive disease; is a COX deficiency, benign infantile mitochondrial myopathy
Evidence codes: ISO sequence orthology

Genes annotated directly (1):
- Pet100 (PET100 cytochrome c oxidase chaperone): ISO from OMIM
